Set: natural killer cell
Species: Homo sapiens
Database: Harmonizome dataset TISSUES Curated Tissue Protein Expression Evidence Scores
Description: A large granular lymphocyte capable of killing a tumor or microbial cell without prior exposure to the target cell and without having it presented with or marked by a histocompatibility antigen. (BRENDA Tissue and Enzyme Source Ontology, BTO_0000914)
Set type: tissue
Association: protein-tissue associations by integrating evidence from manual literature curation
Measurement: association by literature curation

Genes (20):
CCL3, CCL4, CCL4L1, CD226, CD244, CLEC2D, FCGR2B, FCGR2C, IL23R, KIR2DL1, KIR2DL2, KIR2DL3, KIR2DS4, KIR3DL1, KIR3DL2, MTREX, NCR2, PRF1, RCC2, RNF19B
